Organism: Mus musculus
Source: Alliance of Genome Resources disease annotations
Evidence codes: IEA electronic annotation; TAS traceable author statement

Associated genes (2):
- Hr (Hr, lysine demethylase and nuclear receptor corepressor): implicated, TAS (Hr<rh-8J>) PMID:9799606; TAS (Hr<rh-Chr>) PMID:9832318; TAS (Hr<rhsl>) PMID:15955095 | implicated via orthology, IEA based on HR (Hsa)
- Il4 (interleukin 4): marker via orthology, IEA based on IL4 (Hsa)

Disease: alopecia universalis
An alopecia characterized by the complete loss of hair on the scalp and body.
Identifier: DOID:0050634
Synonyms: alopecia universalis congenita; ALUNC; generalized atrichia
Parent terms: is a autosomal recessive disease; is a alopecia
